Organism: Homo sapiens
Source: ChEA3, GTEx co-expression library
Content: the 300 genes whose expression follows the factor's most closely across GTEx samples

Co-expressed genes (300):
MED20, FASTKD2, MTIF2, MTERF3, TEFM, ABCB7, VPS26C, MIX23, TMEM186, ZNF234, TRMT61B, QRSL1, ZNF619, MRPS31, FAM120A, MAVS, WDR77, MRPL11, INTS12, SDHD, SCO1, STOML2, AIMP1, ZNF41, METTL2A,
TFB2M, HCCS, RIOK2, RNASEH1, MRPS16, ZCCHC4, NARS2, APOOL, MRPL46, MRPL58, NUBP1, PUDP, ALG11, MTERF1, SLC25A3, PSMA3, MTFMT, DPH5, TRMT10C, GON7, DLST, MRPS35, TIMM44, CHCHD3, GTPBP8,
LYSMD3, NOL11, ETFA, HMGN3-AS1, ZNG1B, FXN, SHQ1, LYSET, OXA1L, ZCCHC10, KRR1, RRP15, PSMA1, OMA1, FASTKD3, NME6, THAP1, MRPL44, HADHA, ZNF485, CDV3, MRPL1, MRPS18B, MRPS18C, NSMCE2,
MRS2, GNL1, MARS2, MRPL15, WDCP, NUP37, NMNAT1, MRPL13, ATF1, DPP9, ZSCAN20, MAIP1, GNPAT, LIPT1, ZNF84, POLR2B, MRPS27, ATG4A, GNL3L, IFRD2, UBXN2A, GIN1, VRK2, SLC30A6, YME1L1,
PLGRKT, NHLRC2, PSMA2, ZSCAN21, FAM185A, FASTKD5, NUDT19, AFG3L2, RPAP3, LARP7, OPA3, ALKBH1, MTCP1, RDH14, PTCD2, MRPS22, PRPF18, DLD, UBE3C, YTHDF3, ZNF383, DBR1, DAP3, MRPS10, DNAJC11,
RPUSD2, ZNF805, ARHGAP33, METTL15, RPF2, MRPS2, LLPH, CCNG1, CHCHD4, NUDT13, EMG1, TIMM8A, FSAF1, TTF1, MRPS5, VWA8, MMADHC, ADSL, HAT1, IMMT, TYW2, THRAP3, MALSU1, PTPRA, UTP23,
KCTD13, PHB1, ESRRA, MRPS17, MIMS1, PARS2, SLC7A6OS, PRKAG1, SPPL2A, IPO7, CHAC2, NANP, TMEM69, RTN4IP1, DARS2, MRPL37, YARS2, LSM5, BRCC3, CNOT11, COX10, MRPS12, MDH2, TATDN1, ABRAXAS2,
SRFBP1, VDAC2, PLAA, C5orf22, PSMA7, DPM1, UQCRC2, LCMT2, DCUN1D5, NOP14, RTCA, LSM1, MRPS9, METTL18, MLX, FASTKD4, COA4, PCGF6, NAA15, CS, UTP14A, TIMM23B, ZCCHC9, PYROXD1, TRMT2B,
ZC3HC1, RRAS2, GUCD1, CUL4A, COA7, DDX19A, MRPS30, GIT1, HUS1, NDUFA9, MTRES1, MCEE, OXSM, BCDIN3D, TIMM21, KGD4, NDUFV2, ZNF45, SATL1, MRPS7, PCBD2, MRPS23, KRABD2, ZBTB6, PITPNA-AS1,
PARVB, ABCB10, KATNB1, RP9, RGP1, BECN1, DERL1, EHMT2, THG1L, GYS1, SUCLG2, FH, RPP14, ZNF79, RNLS, E2F6, SMIM26, DMAC2, SMG1P6, KARS1, BCL2L12, SFXN4, CUL5, PDSS2, MRPL39,
CPSF2, ZNF106, PSMD7, HGH1, PDAP1, RPF1, MAP3K20, VDAC1, PEX13, NUBPL, MRPL3, MLYCD, ZNF225, ZNF283, PUS3, CMC1, AIMP2, MRPS18A, POPDC1, SNRPG, AP3M1, ALKBH8, CSTPP1, USO1, SNRNP48,
LACTB, NHEJ1, NOAZFP, CLPP, NNT, CHCHD1, DLAT, PTCD1, SDHB, KPNA4, NEXN, UQCRHL, TIMM17A, ZNF322, THTPA, MRPL9, MRPL19, WDR89, TSR1, DLEU1, USP28, SZRD1, CHCHD6, PGBD4, DPH2

Transcription factor: ZNF480 (zinc finger protein 480)
